Holoprosencephaly 13, X-linked
Rattus norvegicus, Alliance of Genome Resources disease annotations

A holoprosencephaly characterized by midline developmental defects that mainly affect the brain and craniofacial structure that has material basis in heterozygous mutation in the STAG2 gene on chromosome Xq25.

Identifier: DOID:0060954
Synonyms: Holoprosencephaly 13; HPE13
Parent terms: is a X-linked dominant disease; is a X-linked recessive disease; is a holoprosencephaly
Evidence codes: IEA electronic annotation

Associated genes (1):
- Stag2 (STAG2 cohesin complex component): implicated via orthology, IEA based on STAG2 (Hsa)
